Organism: Dictyostelium discoideum
Source: Gene Ontology annotations
Aspect: molecular function
Evidence codes: IBA biological aspect of ancestor

Genes annotated directly (1):
- DDB_G0289941 (hypothetical protein): enables, IBA

Further genes annotated to more specific terms (3):
DDB_G0279155, DDB_G0288137, DDB_G0291908

GO term: protein-RNA adaptor activity
The binding activity of a protein that brings together another protein and an RNA, permitting those molecules to function in a coordinated way.
Identifier: GO:0140517
Parent terms: is a protein-macromolecule adaptor activity
Child terms with annotated genes: C5-methylcytidine-containing RNA reader activity (1); protein-tRNA adaptor activity (2)
